microRNA set: Ctdsp2
Species: Mus musculus
Database: miEAA, NPInter mature

microRNAs (6):
mmu-miR-490-3p, mmu-miR-467a-3p, mmu-miR-290a-3p, mmu-miR-1197-3p, mmu-miR-466f, mmu-miR-292a-3p
